# NCI-H82

Organism: Homo sapiens
Source: Enrichr library DepMap CRISPR GeneDependency CellLines 2023
Set type: genes whose CRISPR knockout reduces the fitness of a cancer cell line
Resource: https://depmap.org/

Genes (366):
AARS2, ACACA, ACHE, ADSS2, AGPAT1, AHCYL1, AKIRIN1, ALDH1L1, ALX3, ANHX, ANKRD49, AP1G1, APOBEC3G, AQP7, ARHGAP27, ARMH3, ARMH4, ARSA, ASCC3, ASF1A, ATF1, ATP23, ATP5MC1, BARHL2, BCAN,
BCOR, BIRC6, BNIP3, BRCA2, BRD7, BRI3, BSG, BSN, C16orf86, C1orf53, C8orf33, CACNB3, CAD, CARM1, CASC3, CCNC, CD300C, CDIN1, CDK5RAP2, CDK8, CENPP, CEP135, CEP350, CFC1, CHAMP1,
CHRNA10, CHTF8, CIAO2A, CIT, CITED4, CMTM5, CNIH4, CNKSR1, CNTNAP3, COA3, COA5, COA6, COG5, COG7, COIL, COQ2, COX10, COX11, COX5B, CPAMD8, CPOX, CPQ, CS, CSH2, CSTF2,
CTBP2, CYB5B, CYC1, CYP4F11, DARS2, DCAF15, DDX28, DERL2, DICER1, DIPK1A, DLX3, DNLZ, DOLK, DPH6, DPY19L2, DROSHA, DSCC1, DUS1L, DUSP28, E2F3, EED, EEFSEC, EMC1, EMC4, ENPP7,
ENSA, EPC2, EPOP, EPSTI1, ERAL1, ESRRG, EXOC4, EXOC8, FAM162B, FAM229A, FAM50A, FANCF, FARS2, FOXO3B, FPGS, GAGE12H, GART, GAS1, GATAD2A, GATB, GATC, GJA3, GLRX5, GOLGA6B, GOLGA6D,
GOLGA8N, GOLGA8R, GPAT2, GPI, GTSE1, GUCA2A, GYG1, H2AC7, HAPLN2, HARS2, HEXIM1, HMBS, HMCN1, HOXD13, HSD17B12, HSF1, HSPA6, HUS1, IDH3A, IER3, IGSF3, INTS10, KCNJ9, KDM8, KIAA2013,
KLF7, KMT2D, KRT4, KRTAP19-3, KRTAP4-8, KRTAP5-1, LAGE3, LAMTOR4, LARS2, LGALS9C, LHX1, LHX4, LIN9, LLPH, LRP8, LRRC37A2, LTBP2, MANF, MATN1, MCAT, MCMBP, MECR, MEN1, METTL1, METTL17,
METTL23, MIPEP, MPV17L2, MRM2, MRPL13, MRPL16, MRPL17, MRPL18, MRPL2, MRPL44, MRPL46, MRPL47, MRPL48, MRPL58, MRPS15, MRPS25, MRPS26, MRPS28, MRPS30, MRPS9, MT2A, MTHFD1, MUS81, MXRA7, MYBL2,
MYH6, MYO18A, MZF1, NAA16, NAA30, NAMPT, NCKAP5L, NDUFA6, NDUFA8, NDUFB11, NDUFB6, NDUFC1, NDUFS2, NFATC2IP, NFE2L3, NFKBIE, NGRN, NME2, NOA1, NR2C2AP, NRBF2, NSMCE4A, NUP42, OR10H1, OR1D5,
OR6K2, OTX2, OXSM, PARL, PDCD6IP, PDE4A, PDS5A, PELI2, PFAS, PI4KB, PIGL, PIP4K2C, PLAUR, PMVK, PNPLA6, POLG, POLG2, PPA2, PPIH, PPM1J, PPP1R3E, PRAMEF18, PRDX2, PRORP, PSTK,
PTAR1, PUS1, PUS3, QRSL1, RAB11A, RAB6A, RABIF, RAC3, RANBP3, RARS2, RCC1L, REX1BD, RFK, RFX5, RHBDF1, RHOD, RNASEH2C, RNF151, RNF168, RNF212B, RPL41, RPRD2, RRAGA, RSAD1, RTTN,
SCARF1, SCG5, SCO2, SELENOH, SEPHS2, SEPSECS, SH3BP5L, SIGLEC11, SIRT7, SLC16A1, SLC22A17, SLC25A41, SLC2A1, SLC2A14, SLC30A9, SLC33A1, SLC3A2, SLC4A5, SMARCA4, SMG8, SMIM7, SNX27, SOX11, SP2, SP6,
SPAG9, SPICE1, SSBP3, STAG2, STN1, STRC, STRIP1, SUZ12, TADA2A, TAFAZZIN, TBC1D28, TBC1D5, TCERG1, TEN1, TFB1M, TIMM8A, TIMMDC1, TIPRL, TK1, TKT, TM2D1, TMEM242, TMEM260, TMSB10, TMX2,
TOMM70, TOR1AIP2, TOX4, TRIM43, TRIM46, TRIM61, TRIM9, TRMT1, TRUB2, TSC22D2, TSEN34, TSLIG3B, TWF1, TWNK, TXLNA, TXNDC9, TXNRD1, TYRO3, UBA6, UBE2Z, UFL1, UMPS, UQCR10, USP14, USP17L13,
VPS39, VPS4A, VPS52, VPS54, WBP1L, WDR26, WHAMM, ZFC3H1, ZMYM3, ZNF143, ZNF217, ZNF236, ZNF273, ZNF622, ZNF730, ZNF98
